# ZSCAN22 (zinc finger and SCAN domain containing 22)

Organism: Homo sapiens
Source: ChEA3 tissue library, upper GI
Content: genes co-expressed with the factor in samples of this tissue

Co-expressed genes (300):
LUZP4P1, RP11-382N13.1, RP11-420A21.1, AC098824.6, RP11-1396O13.2, RPS2P44, OR7E128P, H3P44, S1PR5, HNRNPA1P10, HIGD1AP17, LMBRD2, SLC17A8, AC060834.2, PCDHB8, RP11-344P13.3, RNF103-CHMP3, ZNF579, PRKN, FSIP1, KAT6A, HTATSF1, ST13P5, AL121578.7, ATP13A3,
MMP21, FLI1, MSH6, C17orf75, DDIT4, RP11-190C22.1, PRSS55, ALKBH1, RP11-165H4.2, PCSK4, MIS18A, PNPT1P1, SPACA3, DPYSL4, RPS15AP1, KCND2, GLT8D1, BMP5, RP11-478C6.2, CTD-3088G3.8, ZDHHC24, FNTA, ANO3, AC005776.1, NKX6-1,
DDX50P1, ZNF730, KCNK3, COPG2, AC015688.3, CHCHD7, HEPHL1, FAM24B, ZNF565, ASLP1, TSHR, CTD-2561J22.3, PYHIN1, CSRP2, RP11-478C6.6, ELOVL3, ATP8A2P1, SNORC, ABHD14A-ACY1, HSPE1P27, CASTOR1, LRRC4B, TNXA, ABHD18, COLEC11,
MBTD1, MTG1, SGCB, RPL37P23, PDCD2L, MTCO1P25, ABCA10, BRD2, SIRAL2, RP11-73B8.1, BMPR1A, FICD, ALG5, UBTD1, KIF26B, EFR3A, ADGRD2, TULP1, RP11-389O22.5, DRG2, ADAM22, KCNJ8, RP4-799P18.5, KCNH7, KBTBD11-OT1,
RXYLT1, CDH12P2, RNF220, GPR137, ZNF584, PIGN, RND2, ZNF146, IL31RA, KLRA1P, ZNF77, APEH, TRIM8, PAX3, RP11-20I20.1, SEMA5B, CCL26, HSPE1, ATP1B2, CTD-2651B20.4, GATA3, SRSF2, WTIP, FNDC1, XRCC1,
DORIP1, APOC1, SPRY1, FLOT1, MBL1P, A1BG, C1orf52, TRMT1L, TPBG, VAPB, EPN2, FCRL3, NUP37, CLDND1, ANKRD16, SLC25A14, ADAD1, RPL5P30, GAB3, UBE2V1P1, TCTN3, CCDC102B, PGRMC1, CLHC1, KLKP1,
RPL5P28, ABHD5, RAB40B, RFNG, CCL4, PPIP5K1, MGAT5B, RP11-829H16.2, HSP90AB7P, MPV17L2, ERFE, ABCA17P, AC010733.5, IDO2, MED17, MEN1, BCHE, RP11-96C23.11, VNN3P, SMIM30, HROB, PPP3CC, GFM1, RP11-1099M24.7, PIGQ,
CCR7, RFC4, OR51E2, LYSMD2, RP11-409K15.1, ZNF256, PSMG2, DGKE, POU6F1, C9orf152, GDNF, ZNF257, ZNF625, FAM111A, CCDC159, KY, EDN3, HSP90AA1, TRPV6, GORASP1, HSPA1B, PLA2G12A, KCNE5, C16orf95, PLEKHH3,
ATP2B1, RP4-785G19.2, CASS4, RP11-357K9.2, SEPTIN3, MIP, AP000662.9, SSX7, TSHZ1, SPATA31A7, PCDHB13, BNIP3P33, SMC2, NPR3, AKR1C4, SETP2, YBX2, RP11-408E1.1, TMPOP2, TMEM97, RHBDD3, TMEM51, TTL, DNAH17, AMIGO3,
AK4P1, RASL10B, ITGB1P1, FOSB, RPL3P8, BRK1, DDX11, CENPK, ZNF709, IQGAP3, TRAPPC14, RP11-220D10.1, CACUL1, AASDH, RP4-765C7.2, CTCFL, XCL1, TBC1D15, MACROH2A1, PPP1R1C, PCMTD1, ECI1, ZNF610, CTD-2026D20.3, HYPK,
FTOP1, IGLON5, MARK2P4, CRKL, TSLIG2, MTND1P32, EPS8, MMACHC, FAM117A, ATXN7L2, SNU13, TSKU, SUPT3H, CASC3, RPS27AP3, BTNL8, ADI1, ZNF700, DNAJC8, CEP170P1, MMADHC, TLR6, DPAGT1, ARHGAP8, GPR180,
NRK, STIMATE-MUSTN1, ADAMTS6, CISD3, RP1-191J18.65, IBSP, RP1-228P16.1, SGTA, MTHFD1L, GFI1B, DNAJC19, ARL6IP1P2, MPPE1, INPP4A, DUSP1, ZNF559, USP40, ACTG1P9, RP11-442P12.2, RP11-715L17.1, RP11-149F8.3, RP11-324F21.1, EIF4EP5, PHACTR4, NAP1L5
